Organism: Homo sapiens
Source: Enrichr library Azimuth 2023
Set type: marker genes of a cell type
Resource: https://azimuth.hubmapconsortium.org/

Genes (9):
CFTR, SLC4A4, FXYD2, H3-3B, JUN, SPINK1, CLU, DLK1, ATP1B1

Set: Fetal Development-L2-Pancreas-Ductal Cells
